Organism: Rattus norvegicus
Source: Rat Genome Database disease ontology annotations
Evidence codes: ISO sequence orthology

Genes annotated directly (1):
- Nod2 (nucleotide-binding oligomerization domain containing 2): ISO from OMIM; ISO from ClinVar PMID:11385576; ISO from CTD PMID:11528384 | susceptibility, ISO PMID:11528384; ISO PMID:15812565; ISO PMID:19116920; 1 more

Disease: Blau syndrome
A syndrome characterized by familial granulomatous arthritis, uveitis and skin granulomas. It has material basis in heterozygous mutations in the NOD2 gene.
Identifier: DOID:0050678
Synonyms: ACUG; arthrocutaneouveal granulomatosis; BLAUS; familial granulomatosis, Blau type; Familial Juvenile Systemic Granulomatosis; Granulomatous inflammatory arthritis, dermatitis, and uveitis, familial
Parent terms: is a autosomal dominant disease; is a uveitis; is a synovitis; is a arthritis; is a Early-Onset Sarcoidosis
